Organism: Homo sapiens
Source: ChEA3 tissue library, all tissues
Content: genes co-expressed with the factor in samples of this tissue

Co-expressed genes (300):
BTBD19, ZNF490, SPATA6L, MYLK3, OPRD1, OLA1P3, MCF2L2, TMEM78, RP5-1000K24.2, C2orf92, BORCS8, CCDC122, ZNF585B, ACKR2, ZBTB8B, MROH7, ASB3, RP11-307A17.2, HTN1, WTIP, HCAR1, KCNMB1, RP11-536C10.3, PPIAL4G, RNFT2,
GABPB2, TOGARAM2, AC156455.2, CFAP69, FAM221A, ZNF793, TCF23, YWHAQP5, TTC7B, CFAP92, RP11-229P13.2, ZC3H11D, AP002962.1, USHBP1, AL023806.1, PKD1L2, MYCBPAP, KCNJ6, PCDHA4, RP11-153M7.3, ZNF785, ZNF670-ZNF695, FAM228B, HYKK, EPB41L4A,
LINC02898, PPP5D1P, FOXL2NB, HLA-V, SCLY, CRYBB2P1, ADAMTSL3, ZNF382, KCNV1, FER1L5, INTU, ZNF713, SRD5A1, TMEM212, SLC9A4, ASPA, TRIM73, OR7D2, EFCAB12, C2orf81, RP11-515E23.1, EYS, GLIPR1L2, CATSPERG, MORN3,
TARM1, SEPTIN7P2, RP11-15G8.1, F2RL3, ZNF385C, ZNF891, KIAA2012, GSTO2, CLN5, CCDC125, ABCA9, CCDC30, WHAMMP3, TCAF2, AP4S1, RP11-286N22.8, PDE6A, IZUMO2, MTRFR, RPLP0P2, PGM5P2, TEX9, POTEC, HTN3, CSTPP1,
HELB, CFAP74, C4orf36, NUPR1, NXNL2, FAM227A, AC079753.4, TMEM213, ACOT11, REXO1L1P, AP006285.1, AP006285.2, INO80C, HNRNPA1P54, ODF2L, CYB5R5, ATXN3, KIR3DX1, C12orf60, GNRHR2, FRK, SHISA9, ZNF383, PAAF1, RPS6KA5,
RP11-455G16.1, CTC-281F24.3, ZNF774, TMC2, CFAP221, CABP4, RP11-169L17.3, ADGRD2, CFAP97D1, SAG, HERC2P5, AC073065.3, CA5A, ZNF556, AGBL4, TSLIG3C, AC016712.1, HERC2P8, HAP1, ADGRF2P, IGFL4, ZNF665, FBXO48, ARHGAP28, CCDC169,
CSPG4P12, CTD-2521M24.4, TIGD1, ACBD7, FBXO15, STPG1, SLC35E3, TEX35, NPFFR1, ZNF26, LHFPL5, EFCAB6, FGF13, TMEM105, MPV17L, STK33, ZKSCAN3, TMEM266, ZNF37BP, TMEM182, AC008072.1, C1orf167, WFDC1, LDHAL6CP, ZNF568,
WDPCP, SHISAL2A, CSTL1, ARL10, C5AR2, ZNF347, RP11-526A4.1, XKR9, ZBTB25, AKR1B15, FAM153CP, KCNE4, STRC, SFXN2, EFHC1, KCTD19, DYNAP, AC110926.4, CEACAM22P, C12orf76, TMEM116, GTF2IP7, AL354828.2, PSPN, DRC8,
CTD-2554C21.2, NCMAP, VWA5B1, TLCD3B, ZNF527, CDKL5, PDZD7, GTF2IRD2, MTFMT, ZNF519, GALR1, RP11-111M22.2, ZNF8, SMIM31, CRX, RPAP2, SCART1, ATP10B, EFCAB3, ALG11, SULT1B1, PDP2, OLA1P2, FAM169BP, DMAC2L,
CCDC158, DCDC1, ZBTB8A, XRCC2, LRRC74B, TTC34, CATSPER2, GSG1, FSIP2, KLHL33, RP11-231P20.6, SLC27A5, SLC14A2, POU5F2, GYG2P1, OPHN1, MEIOC, SLC36A2, ZNF445, TCTN2, HTRA4, RP11-52B19.10, ACOXL, RP1-76C18.1, FCRL5,
FBXL2, ANKLE1, TCTN1, CYP3A43, GPR137C, P2RX5-TAX1BP3, KCNJ5, OAZ3, RP5-1063M23.3, PCDHB1, EPPIN, TCEANC2, FAM9A, FAM153B, FLRT2, ZNF605, ZNF850, RP11-453N18.1, IFT38, HLA-L, ZNF716, LIAS, MBD5, TMEM192, ZNF674,
MIPOL1, STARD9, TSPAN10, ADAMTS7P4, HINFP, KCNG4, DZANK1, RP11-10O17.1, CCDC38, RP11-680E19.1, CYP27C1, PLEKHD1, ZNF470, TBXA2R, AFG2A, SLC44A3-AS1, SACK1F, RP11-814E24.1, TPH2, ATP9B, ATP6AP1L, ZNF726, PLA2G4C, GRAMD4P3, RP11-124L9.2

Transcription factor: ZNF19 (zinc finger protein 19)
